Gene set: Carpal tunnel syndrome
Species: Homo sapiens
Database: Enrichr library Jensen DISEASES
Set type: genes associated with a disease
Resource: http://diseases.jensenlab.org/

Genes (19):
APCS, ARHGEF10, B2M, CCSAP, CDC42EP5, COL5A1, G3V1Q6, GALNT3, KIN, NCMAP, NDUFB2, PALM3, PMP22, PSMD9, RHOJ, RIMBP2, RNPEP, TTR, YIPF7
